# Banki syndrome

Organism: Homo sapiens
Source: Enrichr library Rare Diseases AutoRIF ARCHS4 Predictions
Set type: genes associated with a disease
Resource: https://amp.pharm.mssm.edu/geneshot/

Genes (200):
AASS, ABHD12B, ACAA2, ACAT2, ACSM2A, ACSM5, ADAM33, ADH1B, ADH5, AK4, AKR1C4, ANGPTL3, ANKRD18CP, ANOS1, AOX1, APELA, BCAT1, BEX3, C13orf42, C6, C8A, C8B, CD24, CDC123, CDC6,
CENPU, CFAP95, CFH, CGN, CKS1B, CNMD, COPS8, CPB2, CPZ, CRIPTO, CRIPTO3, CSE1L, CXADR, CYB5A, CYP2A6, CYP2C9, CYP2S1, DCN, DNMT3B, DSCC1, ECM2, EEF1E1, EIF1AX, EIF4E, ENAH,
EPHX1, F9, FBLN1, FBLN2, FDFT1, FERMT2, FGFR1, FKBP3, FMO3, FZD7, G3BP1, GGCT, GINS1, GINS2, GLDC, GLYATL1, GMNN, GPC4, GPR176, GULP1, H2AZ1, HACD3, HAO1, HELLS, HHLA1,
HMGB3, HMGN3, HP, HRG, HSD17B4, HSD17B6, HSP90AB1, HSPD1, IDH1, ILF2, ITIH1, ITIH4, JADE1, KLHDC7A, KLKB1, KNOP1, L1TD1, LARP7, LDHB, LIN28A, LOC102724560, LRP6, LSM12, LSM3, MAD2L1,
MAK16, MAT1A, MDH1, MED20, MFAP2, MFAP4, MGST1, MIS18A, MORF4L1, MRGPRF, MRPL42, MSH2, MTA3, MTND4P20, MYH10, NAE1, NANOG, NANOGP8, NASP, NKX1-2, NLGN4X, NPM1, NR6A1, NUDT15, OSTC,
OTX2, PAICS, PARPBP, PDGFRB, PDHB, PHC1, PLG, PODN, POLR3G, POU5F1, PPAT, PPP2R1B, PRDM14, PRDX1, PRDX3, PSAT1, PSIP1, PSMA2, PSMA3, PSMB5, PTGIS, PTPRG, RAD51AP1, RAN, RARRES2,
RASL11B, RBPMS, RBPMS2, RFC3, RIDA, RP11-240B13.2, RPL39L, RRAS2, RTRAF, SEMA6A, SEPHS1, SERPINA10, SERPING1, SINHCAF, SKIL, SLC16A1, SLC22A1, SLC25A13, SLC7A3, SLCO1B1, SLIRP, SNRPG, SRP9, SSB, SSBP1,
SUMO1, TCF7L1, TDO2, TENT5B, TERF1, THY1, TJP1, TMEM97, TMEM98, TOMM5, TRIM71, TSPAN6, UGP2, UGT1A4, UGT2B4, USP44, VRK1, VRTN, WDHD1, WWC2, XRCC5, ZFP42, ZIC2, ZNF281, ZSCAN10
